Gene list: Phosphoenolpyruvate Carboxykinase 2 Deficiency
Species: Homo sapiens
Database: Harmonizome dataset DisGeNET Gene-Disease Associations
Description: Phosphoenolpyruvate carboxykinase 2 deficiency (PEPCK2) is an autosomal recessive subtype of phosphoenolpyruvate carbokinase defiency (PEPCK; see this term) that results from a defect in the mitochondrial form of the rate-limiting enzyme of the gluconeogenic pathway, PEPCK. The clinical manifestations of PEPCK2 include hypoglycaemia, lactic acidosis, failure to thrive, developmental delay, seizures, hypotonia hepatomegaly with liver dysfunction and Fanconi syndrome Additional features that may be observed include microcephaly, anorexia, drowsiness, spasticity, cardiomyopathy, mild icterus and peripheral oedema. (Orphanet Rare Disease Ontology, Orphanet_79317)
Link: https://www.disgenet.org/browser/0/1/0/C2931278
Set type: disease
Association: gene-disease associations curated from genetic association studies
Measurement: genetic association by data aggregation from genome-wide association and other genetic association studies

Genes (1):
- PCK2 (phosphoenolpyruvate carboxykinase 2, mitochondrial)
